Organism: Homo sapiens
Source: Harmonizome dataset CTD Gene-Chemical Interactions
Set type: chemical
Association: gene-chemical associations by manual literature curation
Measurement: association by literature curation

Genes (47):
CYP1A2, ESR2, CYP2E1, ABCB1, CALM1, SCN3A, KYNU, CYP3A4, HAP1, GOT1, GSR, SCN10A, ACE, MAPK1, CAT, SCN1B, NR3C2, STAR, MAPK3, KYAT1, MAOA, ACOX1, ALPL, PTGFRN, CYP11A1,
AR, SCN3B, CYP17A1, EPHX1, FOXO3, CDKN1B, SOD1, PML, C3, GPT, RXRA, IGF1, PGR, HSD17B1, EPHX2, ESR1, GUSB, NR1I2, CYP4A22, CYP2B6, CES1, ACHE

Gene list: fenvalerate
A carboxylic ester obtained by formal condensation between 2-(4-chlorophenyl)-3-methylbutyric acid and cyano(3-phenoxyphenyl)methanol. (Chemical Entities of Biological Interest Ontology, CHEBI_5014)
Link: http://ctdbase.org/detail.go?type=chem&acc=C017690
